# sternum

Organism: Mus musculus
Source: Alliance of Genome Resources curated wild-type expression
Aspect: anatomical structure

Genes expressed here (161):
- 1700025G04Rik: (TS23, RNA in situ) PMID:21267068
- Abcg1: (TS23, RNA in situ) PMID:21267068
- Abtb2 (ankyrin repeat and BTB domain containing 2): (TS23, RNA in situ) PMID:21267068
- Acot6: (TS23, RNA in situ) PMID:21267068
- Adamts9: (TS25, RNA in situ) PMID:15939373
- Adgra3: (TS23, RNA in situ) PMID:21267068
- Adgrg6: (TS28, knock-in reporter) PMID:31215653
- Angptl1: (TS23, RNA in situ) PMID:21267068
- Angptl2: (TS23, RNA in situ) PMID:21267068
- Apex1: (TS23, RNA in situ) PMID:21267068
- Atp6v0a2 (ATPase, H+ transporting, lysosomal V0 subunit A2): (TS23, RNA in situ) PMID:21267068
- Atp8b2: (TS23, RNA in situ) PMID:21267068
- Atxn1: (TS26, RNA in situ) PMID:8789437; (TS24, RNA in situ) PMID:8789437
- BC006965: (TS23, RNA in situ) PMID:21267068
- Bcl9l: (TS23, RNA in situ) PMID:21267068
- Bmp5: (TS28, northern) PMID:7958439
- Bmpr1b: (TS23, RNA in situ) PMID:7750489
- Casp3: (TS22, immunohistochemistry) PMID:35557949
- Ccdc80: (TS25, northern) PMID:15325258; (TS27, northern) PMID:15325258
- Ccn1: (TS22, RNA in situ) PMID:1419914
- Ccn2 (cellular communication network factor 2): (TS23, RNA in situ) PMID:21267068
- Ccn4: (TS23, RNA in situ) PMID:21267068
- Ceacam1 (CEA cell adhesion molecule 1): (TS23, RNA in situ) PMID:2133556; (TS26, RNA in situ) PMID:2133556
- Cebpz: (TS23, RNA in situ) PMID:21267068
- Chrdl2: (TS26, RNA in situ) PMID:14660436
- Ckb: (TS23, RNA in situ) PMID:21267068
- Clec3a: (TS28, immunohistochemistry) PMID:29146595; (TS23, RNA in situ) PMID:21267068
- Clint1: (TS23, RNA in situ) PMID:21267068
- Cmtm5 (CKLF-like MARVEL transmembrane domain containing 5): (TS23, RNA in situ) PMID:21267068
- Col10a1: (TS27, immunohistochemistry) PMID:33707608
- Col11a1: (TS22, RNA in situ) PMID:8563024; (TS24, RNA in situ) PMID:8563024; 3 more
- Col11a2: (TS23, RNA in situ) PMID:9560475
- Col23a1: (TS28, RT-PCR) PMID:16728390
- Col27a1: (TS23, RNA in situ) PMID:21267068
- Col2a1: (TS24, RNA in situ) PMID:1297453; (TS27, immunohistochemistry) PMID:33707608; 3 more
- Col5a1: (TS28, RT-PCR) PMID:16728390
- Col6a4: (TS27, RT-PCR) PMID:18276594
- Col6a5: (TS27, northern) PMID:18276594; (TS27, RT-PCR) PMID:18276594; 1 more
- Col6a6: (TS28, RT-PCR) PMID:18276594; (TS27, RT-PCR) PMID:18276594
- Col8a1: (TS23, RNA in situ) PMID:21267068
- Col9a1: (TS25, northern) PMID:12883905; (TS23, RNA in situ) PMID:21267068
- Colec12: (TS23, RNA in situ) PMID:21267068
- Creld2: (TS23, RNA in situ) PMID:21267068
- Crispld1: (TS23, RNA in situ) PMID:21267068
- Cspg4: (TS23, RNA in situ) PMID:21267068
- Cstb: (TS22, RNA in situ) PMID:12466854
- Ctdnep1: (TS22, knock-in reporter) PMID:25155999
- Des (desmin): (TS22, immunohistochemistry) PMID:29240780
- Ebf3: (TS23, RNA in situ) PMID:21267068
- Eme1: (TS23, RNA in situ) PMID:21267068
- Ephb4: (TS24, RNA in situ) PMID:7478528
- Esr1: (TS26, immunohistochemistry) PMID:18513276
- Ext1: (TS23, RNA in situ) PMID:21267068
- Fam167a: (TS23, RNA in situ) PMID:21267068
- Fat1: (TS23, RNA in situ) PMID:21267068
- Fat3: (TS23, RNA in situ) PMID:21267068
- Fbln7: (TS23, RNA in situ) PMID:21267068
- Fgf10: (TS22, RNA in situ) PMID:16123981
- Fgf18: (TS22, RNA in situ) PMID:16123981
- Fgfr1: (TS22, RNA in situ) PMID:1667382
- Fgfr2: (TS22, RNA in situ) PMID:1667382
- Fgfrl1 (fibroblast growth factor receptor-like 1): (TS25, RNA in situ) PMID:12813049; (TS23, RNA in situ) PMID:21267068
- Fibin: (TS23, RNA in situ) PMID:21267068
- Fkbp9: (TS23, RNA in situ) PMID:21267068
- Flna: (TS27, western) PMID:17635842
- Flnb: (TS27, western) PMID:17635842; (TS23, RNA in situ) PMID:21267068
- Fry (FRY microtubule binding protein): (TS23, RNA in situ) PMID:21267068
- Frzb: (TS23, RNA in situ) PMID:21267068
- Gale: (TS23, RNA in situ) PMID:21267068
- Gdf5: (TS22, RNA in situ) PMID:9012517
- Gfpt2 (glutamine fructose-6-phosphate transaminase 2): (TS23, RNA in situ) PMID:21267068
- Gli3: (TS22, RNA in situ) PMID:8387379
- Gpc1: (TS23, RNA in situ) PMID:21267068
- Gpc4: (TS23, RNA in situ) PMID:21267068
- Gpx4: (TS23, RNA in situ) PMID:16458079
- Gtf2i (general transcription factor II I): (TS22, RNA in situ) PMID:9521869
- H2-T22: (TS23, RNA in situ) PMID:21267068
- Haus4: (TS23, RNA in situ) PMID:21267068
- Hexb (hexosaminidase B): (TS23, RNA in situ) PMID:21267068
- Hmgb1: (TS24, immunohistochemistry) PMID:19679874
- Hoxa5: (TS23, RNA in situ) PMID:21267068; (TS22, immunohistochemistry) PMID:35557949
- Hoxb6: (TS22, RNA in situ) PMID:26800342
- Htra1: (TS23, RNA in situ) PMID:21267068
- Ibsp: (TS25, RNA in situ) PMID:20152828
- Igf1: (TS22, RNA in situ) PMID:17229811
- Ing4: (TS23, RNA in situ) PMID:21267068
- Ism1: (TS23, RNA in situ) PMID:21267068
- Kank1: (TS23, RNA in situ) PMID:21267068
- Kdelr2 (KDEL (Lys-Asp-Glu-Leu) endoplasmic reticulum protein retention receptor 2): (TS23, RNA in situ) PMID:21267068
- Lamp1: (TS23, RNA in situ) PMID:21267068
- Lpar4: (TS23, RNA in situ) PMID:21267068
- Ltbp3: (TS23, RNA in situ) PMID:21267068
- Ltv1: (TS23, RNA in situ) PMID:21267068
- Mageh1: (TS23, RNA in situ) PMID:21267068
- Matn1: (TS23, RNA in situ) PMID:21267068
- Matn4 (matrilin 4): (TS28, northern) PMID:9771906; (TS22, immunohistochemistry) PMID:11279097
- Meox1: (TS23, RNA in situ) PMID:21267068
- Mia: (TS23, RNA in situ) PMID:21267068
- Mir140: (TS23, RNA in situ) PMID:16828749; (TS23, RNA in situ) PMID:21267068
- Mrc2: (TS27, RNA in situ) PMID:8702911
- Myc: (TS24, RNA in situ) PMID:2911736
- Ndrg2: (TS23, RNA in situ) PMID:21267068
- Nedd9: (TS23, RNA in situ) PMID:21267068
- Neo1: (TS24, RNA in situ) PMID:9441666
- Nnat: (TS28, northern) PMID:7556909
- Nog: (TS23, RNA in situ) PMID:21267068
- Nuak1: (TS22, knock-in reporter) PMID:16715502
- Papss2: (TS24, RNA in situ) PMID:17436279
- Pax1: (TS23, RNA in situ) PMID:21267068; (TS22, RNA in situ) PMID:2453291
- Pcna: (TS22, immunohistochemistry) PMID:35557949
- Pcsk6: (TS23, RNA in situ) PMID:21267068
- Pdcd4: (TS23, RNA in situ) PMID:21267068
- Plac9: (TS23, RNA in situ) PMID:21267068
- Plagl1: (TS23, RNA in situ) PMID:14745959
- Plk2 (polo like kinase 2): (TS23, RNA in situ) PMID:21267068
- Plod2: (TS23, RNA in situ) PMID:21267068
- Pop4: (TS23, RNA in situ) PMID:21267068
- Prelid2: (TS23, RNA in situ) PMID:19847657
- Ptgfrn: (TS23, RNA in situ) PMID:21267068
- Pth1r: (TS23, RNA in situ) PMID:21267068
- Ptn: (TS22, immunohistochemistry) PMID:7867507
- Ptp4a1: (TS26, RNA in situ) PMID:10194868
- Rab28: (TS23, RNA in situ) PMID:21267068
- Rflna: (TS23, RNA in situ) PMID:21267068
- Rgmb: (TS22, RNA in situ) PMID:15053976
- Rrp1b: (TS22, RNA in situ) PMID:12466854
- Rufy2: (TS22, immunohistochemistry) PMID:11506704
- Runx1 (runt related transcription factor 1): (TS23, RNA in situ) PMID:21267068; (TS28, knock-in reporter) PMID:12811823; 1 more
- Rwdd2b: (TS22, RNA in situ) PMID:10729227
- S100b: (TS24, immunohistochemistry) PMID:19679874
- Scrg1: (TS23, RNA in situ) PMID:21267068
- Scx: (TS23, RNA in situ) PMID:21267068
- Serpine2: (TS23, RNA in situ) PMID:21267068
- Sfrp2: (TS22, RNA in situ) PMID:9739103
- Slc35e1: (TS23, RNA in situ) PMID:21267068
- Slc44a1: (TS23, RNA in situ) PMID:21267068
- Smad2: (TS23, immunohistochemistry) PMID:25155999
- Smad3 (SMAD family member 3): (TS23, immunohistochemistry) PMID:25155999
- Sorbs1: (TS23, RNA in situ) PMID:21267068
- Sox9: (TS22, immunohistochemistry) PMID:25727890; (TS22, immunohistochemistry) PMID:35557949; 1 more
- Srprb: (TS23, RNA in situ) PMID:21267068
- St3gal1: (TS23, RNA in situ) PMID:21267068
- Stard3nl: (TS23, RNA in situ) PMID:21267068
- Synpo: (TS23, RNA in situ) PMID:21267068
- Tcam1: (TS23, RNA in situ) PMID:21267068
- Tcf7l2: (TS23, RNA in situ) PMID:21267068
- Tgfb1: (TS22, RNA in situ) PMID:2015789; (TS23, immunohistochemistry) PMID:3320058
- Tgfbi: (TS23, RNA in situ) PMID:21267068
- Thbs1: (TS23, RNA in situ) PMID:21267068
- Thbs3: (TS26, RNA in situ) PMID:8288588
- Tmem50b: (TS23, RNA in situ) PMID:21267068
- Tnc: (TS23, RNA in situ) PMID:21267068
- Tnmd: (TS23, RNA in situ) PMID:21267068
- Tram2: (TS23, RNA in situ) PMID:21267068
- Trim62: (TS23, RNA in situ) PMID:21267068
- Trps1: (TS23, RNA in situ) PMID:21267068
- Tspan4: (TS23, RNA in situ) PMID:21267068
- Ucma: (TS27, immunohistochemistry) PMID:18156182; (TS27, RNA in situ) PMID:18156182
- Vill: (TS23, RNA in situ) PMID:21267068
- Wwp2: (TS23, RNA in situ) PMID:21267068
- Zc3h18: (TS23, RNA in situ) PMID:21267068

Further genes annotated to more specific terms (10):
Cux1, Enpp2, P4ha1, P4ha2, P4ha3, Rarg, Rpl29, Runx2, Slc26a7, Tagln2

Identifier: EMAPA:18344
Parent terms: is a bone; part of rib cage
Child terms with annotated genes: sternebra pre-cartilage condensation (4); manubrium sterni (5); sternebra (5); xiphisternum (9)
